Organism: Homo sapiens
Source: miEAA, miRTarBase mature

microRNAs (1):
hsa-miR-181a-5p

microRNA set: FSIP1
